# Regulation of Activin Receptor Signaling Pathway (GO:0032925)

Organism: Homo sapiens
Source: Enrichr library GO Biological Process 2026
Set type: genes annotated to a Gene Ontology biological process
Resource: http://www.geneontology.org/

Genes (20):
- ACVR1 (activin A receptor type 1)
- INHA (inhibin subunit alpha)
- ACVR2A (activin A receptor type 2A)
- SHH (sonic hedgehog signaling molecule)
- INHBA (inhibin subunit beta A)
- FSTL3 (follistatin like 3)
- ACVR1B (activin A receptor type 1B)
- SMURF1 (SMAD specific E3 ubiquitin protein ligase 1)
- MAGI2 (membrane associated guanylate kinase, WW and PDZ domain containing 2)
- SMAD6 (SMAD family member 6)
- SMAD7 (SMAD family member 7)
- ACVR2B (activin A receptor type 2B)
- CER1 (cerberus 1, DAN family BMP antagonist)
- SKI (SKI proto-oncogene)
- DACT1 (dishevelled binding antagonist of beta catenin 1)
- IGSF1 (immunoglobulin superfamily member 1)
- FKBP1A (FKBP prolyl isomerase 1A)
- FST (follistatin)
- CSNK2B (casein kinase 2 beta)
- LEMD3 (LEM domain containing 3)
